OLIG2 (Homo sapiens): relations recorded in MSigDB transcription factor motif sets

OLIG2 has its expression controlled by ATF3; DBP; MAZ; MEIS1; PCBP1; POU3F1; SOX9; SP1.